# negative regulation of macrophage chemotaxis

Organism: Homo sapiens
Source: Gene Ontology annotations
Aspect: biological process
Evidence codes: IDA direct assay; IEA electronic annotation; ISS sequence or structural similarity

Any process that decreases the rate, frequency or extent of macrophage chemotaxis. Macrophage chemotaxis is the movement of a macrophage in response to an external stimulus.

Genes annotated directly (5):
- C5 (complement C5): involved in, IDA PMID:14566334
- DDT (D-dopachrome tautomerase): involved in, IDA (part of cellular response to chemokine) PMID:21817065
- MIF (macrophage migration inhibitory factor): involved in, IDA (part of cellular response to chemokine) PMID:21817065
- SLAMF8 (SLAM family member 8): acts upstream of or within, ISS
- STAP1 (signal transducing adaptor family member 1): involved in, ISS; IEA

Identifier: GO:0010760
Parent terms: is a negative regulation of leukocyte chemotaxis; is a regulation of macrophage chemotaxis; is a negative regulation of macrophage migration
Regulates: negatively regulates macrophage chemotaxis
